Organism: Mus musculus
Source: Enrichr library ENCODE Histone Modifications 2015
Set type: genes marked by a histone modification in a cell type, from ChIP-seq
Resource: http://genome.ucsc.edu/ENCODE/downloads.html

Genes (1234):
Unc50, Bap1, Gm3086, Vps13d, Naprt, Limd2, Ccdc186, Mad2l1bp, Ucp2, Snord4a, Psmc3, Snord88a, Mir30c-1, Scarna3b, Rpl13a, Socs1, Mir19a, Snhg12, Psmb6, Glyr1, Mir343, Snora33, Mir181a-1, Ip6k2, Mir155,
Ndufs2, Gm614, Psma4, Btf3, Rrh, Snora5c, Scamp3, Snord49a, Hspa5, Tmem214, Sec24c, Snord61, Sf3b4, 4930590J08Rik, Hyls1, Maz, Cdk4, Taf1c, Rex1bd, Ndufb10, Mir1982, Rpl21, Snord52, Raver1, Rpl11,
Snora81, Mir761, Gpr21, Tm6sf2, Pdrg1, Carmil2, Hnrnpa1, Sumf2, Fdx2, Zfp281, Rbm3, Mir142, Mir3076, Wnk4, Mir1190, Gatad2b, Gm4566, Grin2c, Snord85, Il10rb, Rps3a1, Mir1843a, Dnai4, Nanos3, Glcci1,
Phyhd1, Mir302c, Pou6f1, Cpt1b, Ttc36, Mrpl54, Scx, Mical1, Erlec1, 4933406J10Rik, Srsf3, Dnd1, Gba2, Hdhd2, Aldh3a2, Eif3l, Snord72, Spag1, Thy1, Fbxl12, Gabpb2, Fiz1, Chd8, Zfas1, Sp1,
Snord19, Sirt5, Cct6a, 1700094J05Rik, Cstb, Pdcd2, Coa8, Mtarc1, Maf1, Dnah10, Snora34, Mir1894, Dld, Csnk2a2, Snord2, Snora43, Mir16-1, Gimap6, Ciao1, Gm17066, Snora70, Snord33, Ecm1, Phf14, Gm15008,
Calr, Mir3057, Mlst8, Brd8dc, Gm38431, Rpl10a, BC029722, Mir324, H3f3b, Elmo3, Otub1, Tmem138, Rps24, E130317F20Rik, Snord12, Rpl18, Ager, Dsn1, Nfkbia, Snora21, Lcor, Tspoap1, Lat, Strbp, Atp2a2,
Arid3b, Rccd1, Rac2, Gm16907, Cyth2, Ddi2, Dusp2, Rps6, Snord23, Ldhal6b, Col11a2, Trmt13, Svil, Slc5a5, Prr29, Rpa2, Entrep3, Gm11944, Mir3061, Mir1981, Rab7, Snord99, Mir17, Snhg26, Slx4,
Pdf, Rps17, BC024978, Mief1, Zfp36l1, Psmd6, Rps13, Rpl14, Rpl22l1, Rogdi, Tle5, Snord100, Mir27b, Gale, Wdr38, Alkbh4, Bltp2, Stx5a, 1700067K01Rik, Cct2, Arf6, Rpl13, Zfp408, Krtcap3, Msh4,
Cfap119, Dhx58, Arhgap45, Dnajb1, Lsg1, Mir186, Cirbp, Xbp1, Dzip1, Rpl19, Ddx55, Rps27rt, Sipa1, Srsf6, Rpl6, Aup1, Zfp703, Zcchc9, Snora3, Tex52, Gapdh, Gpha2, 1700109H08Rik, AF357399, Nadk,
Usp21, Ckap5, Gm3219, Dnaja2, Elof1, Eif4ebp3, Arhgef18, DEAR1, Mir30d, Mir20a, Srsf5, Dyrk1b, Gm10052, Cdca4, Atp5f1a, Mrps21, BC017643, Neurl4, Amh, Fam216a, Mir199a-1, Trp53tg5, Rps14, Clhc1, Cracr2b,
Snord16a, Srek1, 4931431C16Rik, Nat14, Mir5098, Phtf1os, Smim41, Rbm7, Rsph9, Chd2, Actb, Aco2, Mpc1l, Helz, Tprg1l, Pmch, Rbm45, Ubxn1, Scnm1, Rrp1, Srsf1, Psmc6, D130020L05Rik, Trim21, Pfn1,
A830082N09Rik, 1700007J10Rik, Mir103-2, Mir3060, Mir1960, Atp5me, Pik3ip1, Mcm3ap, Ccnl1, Cd247, Recql5, Gpr151, Tnk2os, Mir16-2, Gatc, Nckipsd, Mlx, Ppp1r11, Ly6e, 4930455C13Rik, Gm15471, Mir3971, 4930539J05Rik, Gm12359, Mir207,
Ttyh2, Cul9, Nop53, Mir1933, Cfl2, Ftl1, Cox7a1, Mir719, Phkg1, Snord37, Lct, Dhrs11, Snord82, Clk1, Snord89, Snora17, Slc39a2, Mir664, Rgs2, Pnn, Snora30, MIR3096B, Lcat, Smndc1, Cxcr4,
5830454E08Rik, Cebpz, Nras, Pdap1, Snora28, Rpl37a, Ghrl, Snord1c, Dalrd3, Rps15a, Eif1b, Mir677, Sharpin, 4933427D14Rik, Ufsp1, Abcg2, Rpl35, Ndufs1, Sirt7, Gm20199, Mir3103, Unc13d, Ccdc51, Hsd3b7, Tmem87a,
Mrpl10, Snord7, Rab11fip4os1, Snord69, Cd3e, Snord57, Ddit4, Coa5, Arhgdia, R3hdm2, Mir1306, Myo18a, Rpl32, Tstd1, Psma1, Lingo4, Dapk3, Gimap9, Rplp2, Snord70, Manf, Snord45b, Snord15b, Hnrnpu, Itgb1bp2,
Rps3, Apon, H2ax, Exosc10, Nkiras1, Mir709, Snord43, Erp27, Mier1, Helz2, Psmc1, Mgat2, Lrrc66, Ddx39b, Mir328, Rpl7a, Zfp74, Snord73a, Nol12, Cxcr6, Mir5107, Mir5046, Rgcc, Mir302d, Mir302b,
Zbtb37, Urb2, Cox20, Ide, Dmap1, Rab24, Prkdc, Msantd4, 4930414N06Rik, Gimap5, Yipf1, Tnfaip8l2, Tardbp, 4930594C11Rik, Gadd45gip1, 0610030E20Rik, 5730408K05Rik, Phf5a, Noxred1, Bhlhb9, Snhg8, Rps27a, Tgfbr3l, Chml, MIR3096,
Lsm1, Snord45c, Zfp668, Snord68, Mdk, Misp, Mif4gd, Ddx5, Rnf167, Mir451a, Higd1b, Scarna10, Adam1a, Yeats4, Praf2, Icam2, Cacna1c, Eif2b1, Gm10509, Tbc1d10c, Sphk2, Cox4i1, Lysmd1, Nr1h2, Ddah2,
Snora78, Snhg15, Rpl7, Synrg, Atp5mc3, Rps18, Snord53, Ppp1r10, Mir706, Tbrg4, Snord42b, 0610009L18Rik, Mir18, Mir497, Myl12b, Plin2, Rpl4, Snord35b, Dnase1l2, Inpp5k, Actg1, Ccdc154, Kif14, Mir5114, Ubap1l,
Impdh2, Trpt1, Preb, Snora61, Gpbar1, Mir92-1, Gm16973, Sfr1, Snord88c, Zglp1, Mir25, Smarcad1, Snord87, Snord96a, Kcnk7, 9130221H12Rik, 1700120K04Rik, Hypk, Hras, Hnrnpa3, BC048609, Cnpy2, Cdo1, Mir215, Nop2,
Mir1892, Msmp, Zfp646, Spmip1, Hnrnpab, Tsnax, Gas5, Sbds, Igtp, Rpl36a, Rpl36al, Rpl34, Ndufa7, Mex3b, Mir23b, Cactin, Mcm4, Sap30bp, Mir29b-1, Hsf4, Adat1, 2510002D24Rik, Snord8, Gjc2, Vwa7, Ets2,
Top2a, Eif3c, Snora52, Gm16982, Snrpe, Atp5pb, Tex54, Atf4, Adhfe1, Mir350, Mir3066, Tssk3, Txn2, Tapbpl, Hnrnph1, Mir466i, Necab3, Snhg3, Ppt2, Syce1l, Sox15, Vars1, Mir19b-1, Spmip10, Rpl36,
Lenep, Lcorl, Wiz, Tektip1, Prkd2, Fbxl22, Mir721, Cdh24, Ubb, Gm12238, Slc2a4rg-ps, 6430562O15Rik, Cep135, Mir32, Parp9, Mir367, Mir687, Mir150, Btbd6, Ube2frt, Ppan, Surf2, Chrna9, Slc25a2, Cd8a,
Mirlet7f-2, Lrrc73, Snord1a, Mdp1, Txndc9, Cfap141, Mir1930, LOC106740, Mxd1, 6330409D20Rik, Rpl35a, Phf1, Ppp1ca, Mir1964, Mir3068, Gpr132, Eef2, Zfp652, Bcl11b, 1700102P08Rik, C530005A16Rik, Per1, Scrib, Lhb, Nt5c,
Mir194-1, Tbc1d22bos, Gm16023, Rbm15b, Eif4a2, Eif1, Mir15a, Rpl10, Ireb2, Mir1902, Pnrc2, Mir1905, Lgals4, Fkbp2, Arhgap15os, Ilk, 1110038B12Rik, Gm11517, Mapkap1, Zc3h10, Tmem106a, Aoc2, Mir93, Snord95, Rpsa,
Btg2, Mir877, Mir5121, Emc8, Hspb9, Znfx1, Ash1l, Vamp2, Pcna, Snord42a, Rpl31, AI837181, Mir1966, Mir15b, Snord58b, A930013F10Rik, Emsy, 6430706D22Rik, Gps2, Mir7-1, Eif1ad, AI467606, Tsr1, Rpl26, Rtraf,
Hmgb1, Pik3ca, Snord66, Mir3074-1, Rpl34-ps1, Copg1, Klf2, Sfpq, Iqcc, Eif5, Epn1, Gm15421, Snord55, Carns1, Supt16, Gm6793, Hnrnpl, Sfn, Snord1b, Nradd, Rpl28, Pycard, Snora20, Eef1g, E130112N10Rik,
Gm11696, Mrpl9, Phtf1, Tdrd5, Atp5f1e, Fbrs, Zswim1, Golgb1, Mir671, Itpripl1, Tmem81, Nrn1l, Rrp36, Snord47, Rplp1, Hspa8, Kat5, Snora69, Gm4285, Hsf5, Snord32a, Mir33, Mmp23, Tfam, Sult1a1,
Psmb4, Snora36b, Eef1b2, Snhg1, Zscan25, Snrnp27, Atxn2l, Ice2, 1700034H15Rik, Thoc2l, Prrt2, Ythdf1, Gnl3, Mbd6, Zfp397, Rag1, D730005E14Rik, Isg20l2, Rps15, Mir301, Smim7, Snord35a, Mir5136, Trp53bp1, Ddx24,
Foxred2, Gp5, Fastkd3, Cnih2, Sap25, Hsp90aa1, Trex1, Slc38a2, Rbm42, Fscn3, Osbpl7, Rnf187, Zfp513, Tinf2, Cdkn2aip, Snora24, Cd2bp2, Mirlet7b, Mcl1, Mirlet7d, Sra1, Cdt1, Hmgn2, BC031181, 4930579G18Rik,
Mcts2, Mir26b, Chmp2a, Nlgn3, Rps25, Gm5643, Ttll3, Ndufa2, Snx25, Bub1b, Nxf1, Baiap2l2, BC051226, Rhbdl1, Rnaseh2c, Fcer1g, Abt1, Mepce, Dok3, Rab1b, Tpt1, Rps20, Rsrp1, Rpl15, H2ac25,
Nlrc5, Particl, Rps7, Snord15a, Dazap2, 4930502E09Rik, Snora65, Snord22, Trim23, Gcn1, Pnldc1, Snord90, Snora23, Dqx1, Gm20300, Mgat4a, Gm16861, Gid8, Smdt1, Bltp3a, Hsp90ab1, Mir144, Pabpn1, Kcnj14, Cbx8,
Gmip, Rps23, Zfp696, Snord93, Banf1, Snora31, Kdm3a, Mir1967, Nol7, Eif4g2, Gm10336, Mir103-1, Srsf2, Tubb5, AU040972, Zc2hc1b, Scarna9, Gm5512, Mir200c, Mir302a, Mir3572, Cox6b1, Snord49b, Lrrc56, Eef1a1,
Il18bp, Snora68, Dvl2, Mirlet7a-1, Snord11, Zfp654, Npff, Safb2, Snora41, A530088E08Rik, Zfp36l2, Rps5, Iqcg, Triap1, Klhdc8b, Psmb5, Pus3, Mir693, Mir704, Cfap53, Rnf40, Mir546, Casc3, 4933416M07Rik, Pold1,
Reep2, Mknk2, Rpl3, Snord67, Ktn1, 2610020C07Rik, Mirlet7c-2, Mir1898, Lman2, Rps10, Fermt3, Rack1, D4Ertd617e, Ddx56, Mir101b, Ccng2, Gpx2-ps1, Gm20337, Birc2, Ube2d3, Rbm8a, Agbl2, Trp53inp1, Dntt, Lzic,
Mir1224, 2310033P09Rik, Rpl9, Snora64, Irf9, Hspb6, Mir30e, Rpf2, Kat6a, Snord91a, Trak1, Mrpl12, Tnfrsf4, Bltp1, Rps8, Ncor1, Pacs1, Slc3a2, Polg2, Taf10, Cldn15, Prr14, Rps4x, Psph, Rilp,
Rps27, Tti1, Pycr2, Rpl38, Snord110, Il2rg, Eci1, Ngdn, Rpl27, Rhof, Slc23a3, Pbrm1, Prelid1, Vasn, Scarna6, Rps28, Tgfb1i1, B3galt4, Rpl23, Rpl37, Daxx, Pecam1, B4galt2, Mir128-1, Mir98,
Clp1, Mir29a, Rps2, Med29, Slain1os, Gtf2h3, Patl1, Psmc3ip, Snord71, Rfx5, Rps16, Egr1, Tusc2, Thumpd1, Coro1b, Anapc2, Snora62, Ccdc97, Cd68, Cdkn1b, Bub3, Dnajc9, Ccnl2, Snord83b, Cntf,
Tmem88, Zbtb11, Tcf7, Bud13, Tfdp1, Tmem86b, Os9, Tmem127, Iah1, Coa4, Mir3112, Cdca3, Mir686, Coro1a, Ptprcap, Scarna8, Ifi35, Grap2, Eif4a1, Zfp36, Rsl1d1, Ranbp6, Nsd2, AY074887, 4931403G20Rik,
Gimap8, Gpr162, Rps26, Anapc5, Rab5b, Zup1, Nr3c1, Tma7, Snora44, Toe1, Nsd3, Txnl4a, Mettl25b, Snord92, Mir17hg, Mir3094, Tut1, Ccar2, Txnip, Atp5f1b, Ly6g5b, Spout1, Cd3g, Snord111, Rad23a,
Cox5b, Mir219a-2, Ube2c, Ppifos, Mir1896, Frey1, Mir26a-2, Mir5116, Marveld2, Tmem223, Pofut4, Mirlet7f-1, Snhg16, Pbx2, Rbm15, Lgals6, Tesl1, Rbm5, Ybey, Wdr1, Cdc20, Tor1aip2, Rpl7l1, Slc25a5, Zfp655,
Sf1, Cstf1, Fndc9, Npm3, Fam174c, 6330549D23Rik, Gm6654, Eid3, Mir3062, Psmc4, Tmem167b, Spmap1, Gcnt7, Mir697, Mir1943, Icam4, Pcyt2, Traf3ip3, A930041C12Rik, Slc27a3, Rbm4, Rbm3os, Cox7c, Snord73b, Lias,
Atp6v0b, Prr7, Rplp0, Acrbp, Nop56, Myl6, Tmem185b, Zfp740, Snhg6, Ptbp1, Sarnp, D930015M05Rik, Rpl23a, Tmod4, Cyc1, Rpl8, Abhd8, Lrrc46, Snord17, Rag2, Gzmm, Sco2, Snord38a, Mir140, Prss53,
Emc9, Syf2, Lmln, Cfap97, Lime1, E2f4, Gm6607, Clec2d, Dusp1, Fam32a, Mir3474, Mir3101, Adnp, Txlna, Gdpd3, Iftap, Arl8a, Zbtb6, Cdk11b, 1810009A15Rik, Mir141, Snora19, Zbtb22, Mrps30, Utp25,
Jpt2, Dand5, Rad9a, 1700097N02Rik, Mir5134, BC035044, Mak16, Pip4p1, Gm5617, Astl, Babam1, C2cd4d, Efnb3, Ndufa3, Dnttip2, Rbm22, Ly6a, 4930565N06Rik, Rnf225, Med22, Il11ra1, Mir3097, Dyrk4, Bbs1, Trim56,
Epb41l4aos, Ppfia1, Rps19, Dnase1, 2410004B18Rik, Snhg9, Ssna1, Agap2, Mir106b, Mrps2, Nfkbid, Stmn1-rs1, Sash3, Snord34, Alkbh3os1, Mrps18b, Phf11c, Afg2b, Gm14057, Ganc, Yy2, Klhl9, Mirlet7g, Ube2s, Rorc,
Bricd5, Dmac1, 4933439C10Rik, Snora75, Snora2b, Diaph1, Tlcd1, Qrich1, Ankrd49, 4930562F07Rik, Snord65, Rpl37rt, 2410006H16Rik, Sack1e, Uchl4, Cd8b1, Dynll1, Pibf1, Rps29, Rpl12, Bms1, Mir3473d, Rps11, Slc25a4, Pdxp,
Selenoh, Gigyf1, Mir181b-1, Cflar, Egfl8, Mir5113, Gm15772, Irf2bp2, Tmem50a, Gabarap, Arhgap1, Slc44a4, Cacna1d, Snhg17, Rabggtb, Mir24-1, Usf2, Supt4a, Snora16a, Drap1, Mus81, Noazfp, Tcirg1, Armc7, Rps9,
Sh3bgrl3, Mss51, Rbm39, Tbxa2r, Mir195a, Ormdl2, Snapc5, Mir3064, Exosc6, Mir128-2, Pram1, Bag5, 0610005C13Rik, Tmem230, Bud31, Rpl17, Exoc7, Dnah8, Nol9, Stx19, Trappc4, Slc25a11, Serpinf2, Myo15a, Mir1839,
Snora15, Ndufaf7, Snora7a, Tmsb4x, Rlf, Hmgb2, Garre1, Scn1b

Gene set: H3K36me3 thymus mm9
